# amelogenesis imperfecta

Organism: Homo sapiens
Source: Alliance of Genome Resources disease annotations
Evidence codes: IAGP association of genotype and phenotype; IEA electronic annotation

A dental enamel hypoplasia characterized by abnormal enamel formation.

Associated genes (5):
- AMBN (ameloblastin): implicated via orthology, IEA based on Ambn (Rno)
- AMELX (amelogenin X-linked): implicated, IAGP PMID:8406474
- FAM20C (FAM20C golgi associated secretory pathway kinase): implicated, IAGP PMID:25928877
- SLC10A7 (solute carrier family 10 member 7): implicated via orthology, IEA based on RCH1 (Sce)
- SP6 (Sp6 transcription factor): implicated via orthology, IEA based on Sp6 (Rno)

Further genes annotated to more specific terms (38):
- FAM20A (FAM20A golgi associated secretory pathway pseudokinase)
- LAMB3 (laminin subunit beta 3)
- ROGDI (rogdi atypical leucine zipper)
- GRIN2D (glutamate ionotropic receptor NMDA type subunit 2D)
- ENAM (enamelin)
- AMTN (amelotin)
- GLRA3 (glycine receptor alpha 3)
- CNNM4 (cyclin and CBS domain divalent metal cation transport mediator 4)
- ITGB6 (integrin subunit beta 6)
- SLC17A6 (solute carrier family 17 member 6)
- SLC17A8 (solute carrier family 17 member 8)
- GLRA1 (glycine receptor alpha 1)
- IDH3G (isocitrate dehydrogenase (NAD(+)) 3 non-catalytic subunit gamma)
- SLC13A4 (solute carrier family 13 member 4)
- KLK4 (kallikrein related peptidase 4)
- GPR68 (G protein-coupled receptor 68)
- SLC24A4 (solute carrier family 24 member 4)
- GLRA2 (glycine receptor alpha 2)
- WDR72 (WD repeat domain 72)
- SLC13A5 (solute carrier family 13 member 5)
- GRIN2C (glutamate ionotropic receptor NMDA type subunit 2C)
- LTBP3 (latent transforming growth factor beta binding protein 3)
- SLC17A7 (solute carrier family 17 member 7)
- ODAPH (odontogenesis associated phosphoprotein)
- AMELY (amelogenin Y-linked)
- SLC13A1 (solute carrier family 13 member 1)
- MMP20 (matrix metallopeptidase 20)
- GRIN1 (glutamate ionotropic receptor NMDA type subunit 1)
- RELT (RELT TNF receptor)
- GRIN2A (glutamate ionotropic receptor NMDA type subunit 2A)
- SACK1H (scaffolding CK1 anchoring protein H)
- PEX1 (peroxisomal biogenesis factor 1)
- SLC13A3 (solute carrier family 13 member 3)
- DLX3 (distal-less homeobox 3)
- ACP4 (acid phosphatase 4)
- SLC13A2 (solute carrier family 13 member 2)
- GLRB (glycine receptor beta)
- GRIN2B (glutamate ionotropic receptor NMDA type subunit 2B)

Identifier: DOID:2187
Synonyms: congenital enamel hypoplasia
Parent terms: is a monogenic disease; is a dental enamel hypoplasia
Child terms with annotated genes: amelogenesis imperfecta type 1K (1); Heimler syndrome 1 (1); amelogenesis imperfecta type 1J (1); brachyolmia-amelogenesis imperfecta syndrome (1); amelogenesis imperfecta type 1B (1); amelogenesis imperfecta type 4 (1); amelogenesis imperfecta type 1A (1); amelogenesis imperfecta type 1C (1); amelogenesis imperfecta type 1E (2); amelogenesis imperfecta type 1H (1); amelogenesis imperfecta type 1F (1); amelogenesis imperfecta type 1G (1); Jalili syndrome (1); Kohlschutter-Tonz syndrome (19); amelogenesis imperfecta type 3 (3); Amelogenesis Imperfecta Hypomaturation Type (6)
